TCF15
Homo sapiens, miEAA, miRTarBase mature

microRNAs (12):
hsa-miR-10a-5p, hsa-miR-10b-5p, hsa-miR-329-3p, hsa-miR-339-5p, hsa-miR-362-3p, hsa-miR-3620-3p, hsa-miR-3941, hsa-miR-4282, hsa-miR-603, hsa-miR-6773-3p, hsa-miR-6879-3p, hsa-miR-8485
